Curated gene-disease associations, DisGeNET
Organism: Homo sapiens

AICARDI-GOUTIERES SYNDROME 5 (disorder): SAMHD1
AICARDI-GOUTIERES SYNDROME 6: ADAR
AICARDI-GOUTIERES SYNDROME 7: IFIH1
AIDS Dementia Complex: ADRB2, OPRM1
AIDS with Kaposi's sarcoma: BCL2
AIDS-Related Opportunistic Infections: CD4
AL KAISSI SYNDROME: CDK10
AL-RAQAD SYNDROME: DCPS
ALACRIMA, ACHALASIA, AND MENTAL RETARDATION SYNDROME: GMPPA
ALAZAMI-YUAN SYNDROME: TAF6
ALBINISM, OCULAR, WITH LATE-ONSET SENSORINEURAL DEAFNESS (disorder): MITF, TYR
ALBINISM, OCULAR, WITH SENSORINEURAL DEAFNESS (disorder): MITF, TYR
ALBINISM, OCULOCUTANEOUS, TYPE IB (disorder): TYR
ALBINISM, OCULOCUTANEOUS, TYPE III: TYRP1
ALBINISM, OCULOCUTANEOUS, TYPE V: OCA5
ALBINISM, OCULOCUTANEOUS, TYPE VI: SLC24A5
ALBINISM, OCULOCUTANEOUS, TYPE VII: LRMDA
ALCOHOL SENSITIVITY, ACUTE: ALDH2
ALK positive large B-cell lymphoma: ALK
ALKURAYA-KUCINSKAS SYNDROME: KIAA1109
ALPHA-2-PLASMIN INHIBITOR DEFICIENCY: SERPINF2
ALPHA-FETOPROTEIN, HEREDITARY PERSISTENCE OF: AFP
ALPHA-KETOGLUTARATE DEHYDROGENASE DEFICIENCY: OGDH
ALPHA-THALASSEMIA/MENTAL RETARDATION SYNDROME, NONDELETION TYPE, X-LINKED: ATRX
ALPHA/BETA T-CELL LYMPHOPENIA WITH GAMMA/DELTA T-CELL EXPANSION, SEVERE CYTOMEGALOVIRUS INFECTION, AND AUTOIMMUNITY: RAG1
ALPORT SYNDROME 1, X-LINKED: COL4A5, COQ2
ALPORT SYNDROME 2, AUTOSOMAL RECESSIVE: COL4A3, COL4A4
ALPORT SYNDROME 3, AUTOSOMAL DOMINANT: COL4A3
ALTERNATING HEMIPLEGIA OF CHILDHOOD 1: ATP1A2, ATP1A3
ALTERNATING HEMIPLEGIA OF CHILDHOOD 2: ATP1A3
ALZHEIMER DISEASE 18: ADAM10
ALZHEIMER DISEASE 2: APOE
ALZHEIMER DISEASE 4: PSEN2, APOE
ALZHEIMER DISEASE 9, SUSCEPTIBILITY TO: ABCA7
ALZHEIMER DISEASE, SUSCEPTIBILITY TO, MITOCHONDRIAL: ND1, ND2
AMELOGENESIS IMPERFECTA, HYPOMATURATION TYPE, IIA4: ODAPH
AMELOGENESIS IMPERFECTA, HYPOMATURATION TYPE, IIA5: SLC24A4
AMELOGENESIS IMPERFECTA, HYPOMATURATION TYPE, IIA6: GPR68
AMELOGENESIS IMPERFECTA, HYPOPLASTIC/HYPOMATURATION, X-LINKED 1: AMELX
AMELOGENESIS IMPERFECTA, TYPE IA: LAMB3
